Organism: Homo sapiens
Source: ChEA3, ENCODE ChIP-seq library
Content: genes bound by the factor in one ENCODE ChIP-seq experiment

Putative targets (1620):
POFUT3, HMSD, WRNIP1, NHEJ1, PHC3, RPL36, ZSCAN25, IPO9, U2AF1, MKNK2, RAB12, BBS5, RPL38, EIF2D, LPGAT1, MAP3K20, DPH7, SPAST, HNRNPUL1, MIR3648-1, GTF2F1, SLC25A37, TMSB10, PPCS, ZDHHC6,
SCAP, ATP6V1D, TLR6, METTL2B, RPS20, PHTF2, CETN4P, MDM2, DFFB, ARL2-SNX15, R3HCC1, FXYD7, SLC25A5-AS1, MIR1322, ENPP4, VPS36, CEP104, SPRY4, RPL36A-HNRNPH2, MALL, RPL26, ATP6V1G2, YTHDC2, LSM4, BLOC1S2,
CSTF3, ZNF219, DUSP11, KIF21A, ANKRD52, DPP8, ALKBH1, SRGAP3, FTSJ3, UBE2O, MYH7B, CUL5, P4HA1, ODAD1, CT45A6, MRPS33, PDCL3, AGAP2-AS1, B4GALNT1, PIGH, ERBB3, PRKAG1, TBCA, BORCS5, GOLPH3,
TMEM128, TSNAXIP1, LIN7C, COG6, COG3, NBPF10, MICAL1, SPRYD7, SCRN2, GAA, ZNF525, VPS37D, SNRNP40, AKR1A1, FIBCD1, NRG2, MAPT, CENPV, TBC1D14, PDS5A, DHRS7, NAT10, ARSK, RFK, GUSBP1,
NEURL3, SNAPIN, MLNR, PPIH, KHK, SLC60A2, EEF1AKMT2, SGCE, NOC3L, SYNM, TBPL1, DENND1B, KRTCAP2, AP4B1, ANKRD46, HEATR1, GSTZ1, NECAP2, IL12A, VPS13C, EDAR, MRPL39, HYOU1, TMED5, TNR,
FRS3, SNX2, RFFL, RERG, OSGEPL1, HTR1E, DYRK3, SDC1, OAF, PYGO2, PCDHGC3, TMCO6, MED28, THOC2, TUBG1, PALM3, ATP6V0E2, SNORD32A, NCEH1, ZNF134, EOMES, RGMB, RBM23, PLEKHJ1, COMTD1,
TMOD4, MCFD2, ZNF638, ACER2, DCLRE1B, CDC73, NUP43, MED12L, KAT6B, RP9, FBXL8, PCCB, ZNF417, SLC37A4, RNF7, METTL5, TAF15, RAB1A, SUGT1P3, ARHGDIA, FYN, RSF1, MTIF2, CEMIP2, CAMTA2,
GAPVD1, DHRS13, DTD1, XPO5, MS4A15, PLXNB3, ZC3H7B, OTUD4, IRAK4, FAF2, POLR2D, ZNF627, TOX4, SLC25A22, CAMK4, NSG2, TMEM44, FNTB, GDF15, KLHL3, CLUHP3, TYW1B, DPH2, IFI27L2, RNF141,
UBE2G1, HDAC2, CT62, UBOX5, SELL, FADS1, CNPY1, OTUD3, HM13, SRXN1, CLU, MOB3B, SCAMP1, TMEM184A, GPATCH2, PTPRE, HEXIM2, OXTR, AGFG1, XTBD1, CD8A, DOCK6, BIRC2, HILPDA, RHCG,
INPP5D, ENDOG, HIC1, DEF6, IARS1, DGAT2, RRP1, DYNLL1, SULF2, FXR2, PEG10, SLAIN2, ATP5MK, TAF1B, CADM1, TSLIG3C, CAMLG, BCL2L1, TPH2, MAP2K1, TMC4, RNF144A, NLE1, CMTM4, GSS,
BPGM, EPRS1, BCO2, FGFBP2, WFDC10A, MPPED2, ZNF205-AS1, TCAF1, TBX21, RPS4X, CLCF1, NAPA, COMMD8, CPNE3, DMAC2, ZNF814, ZNF843, SNORD111B, KDM3B, ABCC10, GATAD1, UTP23, PES1, TUBGCP5, NDUFAF4,
POLH, STYK1, MDC1, ROM1, TRIM59, MED17, HINT3, PPARD, CISD3, CNOT7, TDRD7, SRSF4, CREB3L4, ZBTB39, DDX6, STAM2, PAIP2, FBXO6, PRAME, PEX12, HSD17B6, MAN2A1, RALGAPA1, STEAP2, INTS1,
ZNF548, MIR1915, SLC61A1, MLLT11, BEND3, SFRP4, USP15, SNHG20, PFDN4, TSC22D3, TUBGCP6, NOXA1, EIF1B, MOB3A, NUCB1, DDOST, BCAS4, PHKB, PSMD6, ENOX1, RTN3, ANXA7, SLC25A48, STAG1, SEC22C,
CCDC7, ADSS2, NDUFV1, TRAPPC11, DAZAP2, MEST, ZCCHC8, ALG5, PBLD, TMEM272, MARCHF3, EP400, MIR4521, PDE4A, TALDO1, EIF5B, USP4, KIAA1328, CATSPER4, C1R, RNF214, CRIPT, RPL15, PRELID1, CDK11B,
ANP32B, ZNF114, FBXO4, DOK3, MAT2B, ANKFY1, NSMCE1, LCMT1, ZNF701, ZRANB2, CAB39L, ITM2C, GDPD1, PTGS2, SECISBP2L, MAPK14, PIGO, MIR2277, PIGC, PSMA3-AS1, INO80D, FAF1, WARS2, CDK11A, ATAD2B,
KCTD6, ZNF611, RAB11A, RAB24, NHLRC1, SLC13A2, PNPLA4, SLC9A8, TAF12, ZNF589, PCNA, USP42, TLR1, LRIF1, SRSF3, EFHD1, VPS4A, ABCA17P, MAP6D1, RBM19, CHEK2, MTERF1, ZNF785, COQ10A, MTHFD1L,
FAM66B, SMCP, NAA80, EXOG, ZNF674, ULK3, MRPL38, NSUN6, PMPCB, POFUT1, YTHDF2, PRPF6, WDR41, ZNF18, MIR4777, PCNX1, PSMB4, LSM11, LRRC36, FANCI, TFAP4, ABCD4, NR4A3, LXN, MIR4697,
MYCBPAP, PANK2, LUC7L2, POLDIP3, KIFBP, CDC123, SORL1, SVIP, CBLN2, CDS2, LRRC4C, SYCE3, TMEM11, TOMM7, RPP40, YDJC, TMCO1, ALG10, CCBE1, AARS2, ELOF1, CEBPZ, PXYLP1, PDSS2, HMGN4,
PLPP6, PEX1, HSPH1, HPD, ASNSD1, ZC3H7A, COCH, SCARA5, FBXO46, RAB21, PRKCH, PCDHGA12, MDP1, CT45A1, UBE2Z, CTR9, SCO2, TLR10, NFU1, CAPN1, SLTM, FAM32A, WIPF2, SCARNA2, APBB1IP,
TIGD7, ACTR3C, VIRMA, TRAPPC5, DDX46, IFT74, PRKCG, FBXW5, KLHDC9, KAT5, DUSP23, ECHDC2, ZNF180, TRAPPC6A, FCHO2, RPS28, RPLP0, POLR3E, ZDHHC5, MAST1, TIMCC, PRRC2C, HSPA2, UNC79, TCN2,
CNIH1, ARSA, NKIRAS1, H1-1, SLC6A17, CNNM4, TRIM14, CAPZA2, ZNF140, GRIK4, TMX4, EIF4E2, UQCRC1, TM7SF3, PIP5K1C, KIF20B, VPS8, MMP10, ADGRG3, ZNF761, EHD1, CALCOCO2, GATA6, MAPK1IP1L, FLRT3,
IFT38, DDX20, ALDH5A1, CYBRD1, YME1L1, TCHP, CCDC59, TSPAN6, PCDHGA2, PPA2, RIF1, FXN, CHMP5, GTPBP10, MT1DP, KIZ, ATP10D, SLC35B4, OTUD7B, MED23, BIRC3, ARV1, SLC11A2, ADNP, GLB1L3,
DHX34, CES3, OXR1, SNORD1C, LRRC59, TMEM131L, ANKRD63, DDX50, BCORP1, RGS6, SF3A3, CCDC18, THAP8, SHOC2, GPRC5A, XYLB, TMEM221, CCDC144A, MIEN1, ACTA2, CILK1, ARPC4-TTLL3, TESK2, UCK2, SPATA20,
FRG1BP, ALG13, FUCA1, RPS15, MIR330, FRY, UTP6, N4BP2L2, SAR1B, ZNF594, CABP1, MARCHF7, GMFB, SFI1, FAM133B, ARPC3, TMEM134, MIR197, SMARCC2, MYSM1, PRR23C, NDUFA6, UBE2N, SPG11, SPOCK1,
HCLS1, SLC2A5, INSYN2B, GRPR, UBR7, FSD2, MYL6, CLTB, CYRIB, DENR, BECN1, SRRM3, TBC1D25, ZNF772, DDX19B, CYP4V2, ASB8, PRDM4, P4HTM, CHAC2, FAM3C, NCKIPSD, ASF1A, IFIH1, CCR1,
BOLL, TYSND1, ZNF783, UBXN4, HAUS7, TIMM8B, KCNH1, ABHD6, RCC2, SNAR-G1, ZNF384, POU5F2, C1QBP, E2F2, POLR3B, NPPC, EEF2K, DOC2GP, PPP2CB, SLC14A2, RSPH3, TAB1, GMPS, FGD6, TMBIM4,
PRKAA1, CEBPB, NDUFB7, RAD51D, FLNB, IL6R, STEAP1B, AZI2, ZNF266, CEP57L1, GFM1, OS9, NCOR1, TNFRSF10A, TMBIM1, HSD3B7, RPL10A, POLR2C, UBA6, PCGF6, CREG2, RBPJ, FOXA3, SRD5A3, INSIG2,
TP53RK, TUBE1, H4C4, CLDN6, MIR449C, CCDC87, SPEF1, N4BP2, SLC30A5, IFT46, ZNF256, MCM10, DET1, UBE2L6, TMSB4Y, MACC1, CSDE1, APBA3, DNM1, EXOSC1, PCDHGA11, NIP7, TRIM37, FGFR4, PEX5,
TPCN1, ACBD6, GPKOW, CCDC90B, SPECC1, HSPA4L, ARAP2, CSK, TRIM52, RTN4R, NMUR1, FCER2, SLC35B2, SPRYD4, POM121L2, TMEM18, EIF2S1, SEPTIN2, GEM, TMEM120B, COQ10B, PKN2, GPR156, CREM, SEMA6A,
ACTL8, PCP4, ZNF22, PSMD11, ZNF346, PSMB7, RAD21-AS1, MZT2A, ANO3, RNF39, NIPSNAP2, RNF216, COQ2, KYNU, KLHL27, POLR1F, PPP1R37, PDS5B, HELQ, MZT2B, ZDHHC18, MIR130A, RNLS, DTX3, ANTXR1,
NBN, ARMC5, HS3ST1, TMEM179B, FIBP, TEX261, AMDHD1, ALDH3A2, TBX1, ALKBH2, CCZ1B, KCNJ6, OR2L13, KCNJ11, ZNF691, ZFP36L1, SLC29A3, GSTP1, SLC39A1, SNAR-G2, TMEM51, FAM199X, LIMA1, BOD1L1, EI24,
PTP4A2, SEC14L1, COX7B, ARHGAP22, CD82, MIF4GD, GRSF1, HYCC1, UBFD1, PCDHGA6, CCPG1, VPS25, SLC16A9, HIBCH, FAAH2, MIR148A, DENND4B, SNORD42B, STARD10, HYAL3, SAE1, SPATS2, THUMPD1, DUSP18, KCTD18,
ZNF607, GULP1, NUDT17, GSTA4, NCKAP1L, COBLL1, HYCC2, CACNG7, KREMEN2, ITFG1, POLR2J3, HACD1, CRLF3, CCDC88A, ARL4A, UBL7, BRMS1, PSMC3IP, TUFM, SNX18, EXOSC6, SGTA, ZNF786, WDR70, PCDHGB1,
SCN2A, ARVCF, MIR152, ALPL, CGB2, GEMIN4, PCDHB5, FASTKD5, ZNF133, SPEF2, PDGFD, MRPL34, SCAF11, RIC8B, MIPEP, SACK1D, TNFRSF10B, TSEN2, CDCA8, KHDC1, ANXA2P2, BOLA3, PPIF, BDH2, COX15,
ANKRD20A5P, FXR1, ERP29, PXK, ACBD5, PPM1F, CASP7, IQGAP2, TTLL1, TRA2B, ATP6V0D1, WIF1, MTMR6, ARL2, PCGEM1, CGB1, MRPL1, SLC48A1, THYN1, HACL1, PARL, NOM1, TGOLN2, MED25, SLC12A5,
SLC27A2, MREG, CBR4, ZDHHC16, SARAF, TM2D3, SLC16A14, NOP10, PAICS, PDRG1, SNORA17A, SAAL1, USP2, BTBD18, BICRA, SSBP1, FAM225B, CIB2, HOMER3, F2R, QDPR, SLC25A44, LIX1, ITGB3, PRDX5,
TUBBP5, IGF1R, MECR, SCN3A, NAE1, TPD52L1, TBC1D20, SGSM3, HDDC3, TLE3, EXTL3, RNF216P1, NDST3, CAD, APBB2, GPAT4, AAAS, CDC37L1, NSMCE4A, ZNF25, GGNBP1, CIAO3, ACAT1, HADHB, AHCYL1,
NOL7, USP51, CA13, RNF146, GCHFR, BATF2, VPS33B, MAPK8IP3, H3C2, KIFAP3, ZFAND4, NOL11, ZNF75A, STEAP1, IRAG1-AS1, RINT1, NUS1, CEP120, FAM162A, PSMB5, SMTNL2, EXD3, PCDHB10, MATR3, SEC62,
MIR4638, PIK3IP1, SNAR-H, PRDM1, PRSS30P, LTBP2, LYPLAL1, MEAF6, LMBRD1, FRG1, RGPD8, ROR1, RELT, S1PR4, CPEB3, SGPL1, SAMD10, USPL1, LRRC71, PRPF18, C1RL, TCTN3, TPGS2, ABHD3, RHOT1,
DTWD2, SLC10A7, STAMBPL1, CATSPERD, IGBP1, CDCA5, PTPN9, THAP2, ZNF425, SLC36A1, MESTIT1, KHDC4, BTC, LMBR1L, ACYP2, TAFA2, LIN7B, ST3GAL5, CORO1C, BCRP2, CALB2, CD300A, EID2, CCDC83, ECI1,
MIR4515, AHCY, EIF4EBP3, TTPAL, NDUFB11, ZC3HAV1, TMEM106C, PPP1R7, ERLIN2, STIP1, ADAM17, RP9P, RBM10, PARP3, WRAP73, SNRPD1, VPS13D, AGO1, MAML2, MARS1, ANKRD2, GGT7, COG2, TTC33, GPCPD1,
UBXN2B, FAM225A, PRCP, IRF9, TMEM33, ATG16L1, FKBP1A, MICAL3, APC, RWDD4, EDN1, RBPJL, ZBBX, EPHA1, KDELR1, JRK, PON3, CDC42SE1, RASGRP1, ATN1, PCDHGB7, HAUS6, ZC3H12D, RAB2B, TRAM1,
TXNRD1, SPOCD1, POLR2H, SELENOT, POLR2J2, ABHD8, PIN1, TSSK6, REEP5, POLR2J4, REXO2, MTMR9, GYS1, NDUFB10, MMAA, TGM2, NDUFA7, JADE1, SNHG7, PCDHB7, PKD2L2, MCM3AP-AS1, TMED3, C1QL4, ERMP1,
DEF8, RNF150, AOX1, ABLIM3, BOLA3-DT, SNRPE, BAG1, FBXO40, FKBP1A-SDCBP2, ECE2, FSD1L, PTGER1, ACCS, ZC3H14, PHAX, MAP3K5, PSMD8, SCO1, IRAK2, RAPGEF3, HOXC10, REPS1, C2CD4A, METTL2A, RBM34,
PELI1, MTG1, MIR3939, PXN, YKT6, CHD1L, GALNT14, ERMN, IER3IP1, TPTE2P1, RPIA, LRRC20, NCOA4, EIF3G, COPS4, NPY1R, RPL11, CRBN, RARS1, PAK1, SRSF9, PTPRU, DDX47, GFER, TRAF1,
PIGF, PAK6, HYKK, NTAN1, TADA3, RHOT2, RPL36A, SNX13, SNAPC5, SEMA3G, RNF123, BTBD17, VTI1A, NLRX1, ABCA15P, SMARCD1, LOH12CR2, ARPC4, XPR1, CPSF1, OMA1, GPR160, NCBP2, YLPM1, NOB1,
TNFRSF11A, RCAN2, KIF9-AS1, UTP25, CRYBB2P1, ZCCHC3, MORN4, TTLL4, AGAP2, ZNF593, GRK2, ELAVL4, PIR, PRPF40B, PPP1R14A, RCOR3, RPL23AP82, SCAF8, MBD1, KRI1, SPATA2L, STAU2, GUSBP4, TOMM22, SV2B,
PAFAH2, CD80, SDHD, OAZ1, TRPC4AP, RBM17, CCZ1, HCG11, TMEM208, FAM149B1, TOMM20L, RNF6, ZNF34, DOP1A, FABP5, RPL39L, AFF1, LMTK2, STXBP3, CASP10, DEXI, PPAT, PAH, MRPL58, INTS3,
NFS1, GLIPR1L2, ACP2, MGAT2, UBE3D, RSBN1L, LENG1, SH3BGRL3, ZNF568, SETD1A, WNT5A, ODAD3, KIAA0040, RSAD1, STX17, CASTOR3P, TLL2, POMT2, RAB14, TPI1, COG8, DNAJC11, ALCAM, SLC19A2, ELAPOR2,
SNX10, RNF224, SNX19, HCN3, ZC4H2, TRIB3, DPY19L1, ATP6V1F, SNX17, EML3, NDRG3, STK4, INKA2, GLTP, POU2F1, ATOSA, PINK1, KDM1A, DYNC2H1, ENOSF1, SH3GLB1, OCIAD2, FAM111A, SH3GL1, MED22,
LMO1, UBR2, RBM48, CLGN, GJC3, MRPS2, CTPS1, HMGB3P1, COL6A4P1, PRCD, CFAP58, MIR301B, DAPK1, BAK1, RHOC, MTDH, ZNF746, ZNF398, ZNF419, WDR5B, CLUL1, MIR933, PPME1, CLDN1, GNAS,
ZNF221, METTL14, TAF13, EXD1, TLCD1, HEBP2, MAP2, RUBCNL, BTBD7, RPL10L, RWDD3, CHRNA7, F5, FBXO43, SUFU, ABCA2, RPL5, EIF2B4, CELF1, MUS81, TFAM, ZNF765, RPP14, LINC00254, SIRT4,
ALOXE3, SLC2A11, ZC3H13, SLC25A38, ARL8B, ADCK5, GUCY2EP, BARX2, RUBCN, DRC2, RSL24D1, CD274, TRMT11, EPB41L4B, ZNF767P, PLPP3, RASGEF1C, DGCR6, ADD2, TSSK3, FAM47E-STBD1, TP53I11, B3GLCT, ARB2A, GDE1,
BCR, EPDR1, LINC00466, RPL7L1, MINDY2, GGACT, MB, ERICH6, SIDT1, CAB39, TRAF6, ZNF555, PPP6C, TRAPPC4, DDX18, ZBTB45, SUPT20H, OCRL, TIGD4, TTC5, FLT3LG, EID2B, ALKBH5, RUFY4, AP2A2,
MCF2L, RND3, SLC31A2, SELPLG, ECD, MED4, THOC5, DCUN1D4, ASAH1, OVCA2, CRYZ, KEAP1, MRM1, JAK2, CYB561D1, TAMM41, PPT1, ZFC3H1, MORC2-AS1, MBD2, FBXO42, ZSCAN12, MIR138-1, CFAP251, METAP1,
CCDC142, ANKRD31, ZNF282, FAM50B, B3GALT4, LRRTM3, IZUMO4, C2CD3, ZDHHC23, CBL, FBXL9P, ODAD4, MRPL17, STXBP2, MAPK1, LIMK2, AANAT, CGRRF1, IFITM2, TMC7, CSPP1, ZFP36, PPM1N, TNFRSF21, NFKBIL1,
API5, ZNF268, NTRK2, KCNV1, EMC9, ZNF620, CDK17, CCDC144BP, INSM2, RPL26L1, MORF4L2, ZNF354A, SLC39A10, RGS9, ZNF341, CRACR2A, RPS3A, TPST1, C2CD5, TMEM65, PRKCQ, UBA6-DT, SDHAP3, EHD3, DIRC3,
ZNF212, HEATR5A, USP38, SELENOV, PDZD9, CEP135, STAG2, TOR2A, QRICH1, NMB, METAP1D, PRDX3, RABGGTA, TAF1C, WBP11, NEDD4, PUS7L, SIRAL2, RRS1, GOSR1, TADA1, LRRC58, PIERCE2, ABHD5, NR2C1,
HOOK2, CPNE4, PSMG3-AS1, RERE, MYO1D, RAB3IP, ROMO1, GYG1, NMT2, IFI35, NEK5, MND1, MOB1B, SIRT5, GALNT4, EARS2, ACOT13, TNFRSF14, ATP5ME, HLCS, ZNF385A, DNLZ, DCTN1, ATP8B3, NDUFAB1,
CCDC149, KAT2B, FRA10AC1, ACKR3, PKN3, CCDC63, PABPC4, IBA57, STOML1, LINC00240, ISOC1, NCKAP1, DEFB123, ZFYVE19, EHD2, ZC3H10, PARK7, BNIP1, CARM1, DNMT3A, NAA20, NOL9, ATMIN, GRAMD1C, FHIP2A,
NABP2, SLC25A4, IFFO1, ATAD1, ABR, CHD9, ANKRD18DP, TMEM219, IER2, PLAGL1, NDRG1, NCOA3, PHLDA1, MIR100HG, PLCB3, FBXO34, SNHG4, VPS37A, MAP4K5, COIL, CATSPERG, CERCAM, PREP, SYCP2L, PARP1,
PRICKLE2, FITM2, FAM161B, CD24, MYO18A, ABCD2, MTCH2, ZNF280C, FAM66C, ZDHHC1, SLIRP, SLC5A10, TTC13, ITGA10, TIPRL, OLFML3, CLOCK, DIP2B, RPL7A, MIR22, ADPRS, ANKRD6, ZBTB33, MELTF, TYW3,
POLR3A, GOT2, BTBD1, DGAT1, PFKFB2, SOCS2, NADK2, MTHFS, KCNT1, GHITM, CALHM5, RMDN1, CAMK2D, SRSF10, FUZ, MIS18BP1, PGAM1, CNPY2, SNHG11, IKZF3, RAB6A, ALAD, IL1RAP, NAPB, TSFM,
WDR33, ZCCHC4, PDCD11, EXT2, INPP5E, RPRM, SLC46A3, RBM47, POLM, KCTD19, GPSM2, AQR, RPGR, RBM45, POLE2, SLC25A51, EIF1B-AS1, HNRNPU, MIR663A, SYS1, MAN2C1, PRSS50, ACBD7, DYNC2I1, HADHA,
AP4E1, NFKBIA, HS1BP3, PRSS21, ZNF554, FAM8A1, SRP9, TOMM6, ST13, HINT1, TRIM61, ZNF778, ZMYND12, CCDC6, UBB, ITPK1, FAM171A2, DAGLA, HSF2, HIF1AN

Experiment (factor, cell type, genome): CTCF GM12864 HG19
